desmosome assembly
Macaca mulatta, Gene Ontology annotations

A cellular process that results in the aggregation, arrangement and bonding together of a set of components to form a desmosome. A desmosome is a patch-like intercellular junction found in vertebrate tissues, consisting of parallel zones of two cell membranes, separated by an space of 25-35 nm, and having dense fibrillar plaques in the subjacent cytoplasm.

Identifier: GO:0002159
Parent terms: is a desmosome organization; is a cell-cell junction assembly
Aspect: biological process
Evidence codes: IEA electronic annotation

Genes annotated directly: involved in, IEA (8):
PRKCA, PKP1, DSG3, CDH1, DSG2, PKP3, PKP2, JUP
